Transcription factor: ZNF627 (zinc finger protein 627)
Species: Homo sapiens
Database: ChEA3 tissue library, fibroblast
Content: genes co-expressed with the factor in samples of this tissue

Co-expressed genes (300):
AC092628.3, C1GALT1P1, RP11-115A15.4, CYCSP32, RP11-15B24.3, RP11-95P9.1, MRPS10P2, RP11-447H19.2, OSBPL9P1, RP11-100G15.12, RP11-157L3.9, TMA16P2, NF1P4, RP11-124D9.1, ABCA4, PSMD6, IGLL3P, RP11-457D20.2, HNRNPH1, TXNL1, MRPL42, RBM7, RP3-369A17.6, USP6NL, QRSL1P2,
NAA25, RP11-241J12.3, COPS5, PSMA4, TRIAP1, TBK1, SKP1, RP11-546M4.1, CTD-3018O17.6, CCNT1, PRR13P2, EXOC6, ZFAND6, LYVE1, TRAPPC13, ZBED8L, ETNK1, MMADHC, SUB1, SLC30A9, OR2A15P, DDX5, RP11-54I5.1, PSMA3, SRP9,
MIPEP, TECRL, RP11-611O2.3, NDUFAB1, PSMC6, RBM22P12, NDUFB4P10, TAF9, CLIC2, CDK2AP2P1, TRAPPC3L, ZKSCAN8P1, RNF2, HTR2B, NDUFV2, RARS1, RP11-364M6.1, PLEKHG7, GTF3C6, CTD-2192J16.20, PSMA6, MRPS35, TMEM126B, CTB-52I2.3, MDM2,
SMG1P5, ZNF286A, ACTG1P18, DCAF13, ZNF644, PPARGC1B, PRPSAP2, TBCC, ZNF195, CIAO2A, TDP2, ZNF451, RO60, RP13-228J13.6, ANKRD10, IP6K2, RP11-86K22.1, CNBP, SNX2, MARCHF7, F12, BCO2, MORF4L2, ZNF675, PMPCB,
AC130709.1, KATNBL1, SDCBP, RPL32P26, ZMAT5, CDK7, EXTL2, SNX4, THUMPD1, SMARCAD1, MRPL39, AP004289.1, NBPF7P, NDUFC1, ZNF559, ZNF529, OPHN1, COPS2, ZBED5, ZNF18, AC006116.13, SSBP1, SUCLA2, HSPE1P21, VBP1,
WTAP, RP11-861L17.2, TCEAL8, APPBP2, RP11-646I6.3, GNG5, TMSB15B, DIABLO, ZNF845, ZNF550, TPH2, CYCSP44, CALM2, VRK2, CRBN, ATP5PBP7, AC024067.1, HERPUD1, ADAM32, PPIL4, C18orf32, PSMD14, ZNF334, GTF2E1, RPS6KB1,
UNC50, ZNF776, PEBP1P3, GALK2, MITD1, BTBD10, CAPZA2, ZNF224, ZNF770, AASDHPPT, MRPL36, DECR1, AK6, MAT2B, PSMB1, MYL3, NDUFA12, RWDD3, NDUFB3, UFSP2, PSMA1, DNM1P34, MSMO1, PPIL3, MTCH2,
ATRAID, CYP46A1, SRSF3, CIBAR1, CTD-2501B8.1, COMMD3-BMI1, ZNF816, TRIM5, TAF9B, LAMTOR3, ETAA1, ABCF2P1, GTF2B, MGST1, NAA20, HIBCH, CCDC90B, MAGOHB, DNAI3, PFN2, ARID5B, ZNG1B, RP11-484L7.2, SAR1A, RP11-347C12.8,
FCRL5, ATP6V0B, PSMD12, GLRX3, CNEP1R1, PSMA2, HNRNPH2, RPL9P2, RAB1A, ATRX, ZNF691, FNIP1, ORMDL1, GPBP1, DPY30, UBB, OSTC, COMMD3, DCUN1D1, GULP1, ARHGAP42, MBIP, THAP6, UBLCP1, PYURF,
COX6CP6, RBBP4, AP002962.1, ZNF442, NDUFB9, CYRIB, ABRACL, MIER1, CHORDC1, TRMT61B, EFCAB6, MDH1, TAMM41, MPV17, TMEM33, TFPI, RP11-572P18.1, CCDC160, RP11-500M8.7, NUP35, RNF217, COX11, CASP1, CCDC112, SF3B6,
TSNAX, PUS7L, ATP6V1A, ANKRD45, LDAH, CHM, MCPH1, UBE2D1, CDC123, TMEM167A, N4BP2L1, HSPE1-MOB4, LRRC7, BAZ2B, NXNL2, NDUFV2P1, CH17-472G23.2, PPP1CB, ATP5PO, SLC38A6, METTL5, SDHD, CNOT8, LAMTOR5, NDUFB5,
PTEN, SPDYE8, DCTN6, ATF7IP, NCBP2, TMX1, C1orf56, TSPAN6, CLEC4C, AP3S1, ACP1, FLAD1, BNIP2, NDUFS4, LSM5, PSMD10, BSCL2, RGS17, MTRES1, TMEM128, SRFBP1, MRPL30P1, LDHB, SELENOF, UBE2D3
